# Heart-Hand Syndrome, Slovenian Type

Organism: Rattus norvegicus
Source: Rat Genome Database disease ontology annotations
Evidence codes: ISO sequence orthology

Genes annotated directly (1):
- Lmna (lamin A/C): ISO from CTD; ISO from OMIM; ISO from ClinVar PMID:10080180

Identifier: DOID:9003205
Parent terms: is a congenital heart disease; is a Congenital Hand Deformities; is a Laminopathies
